Organism: Candida tropicalis MYA-3404
Source: Gene Ontology annotations
Aspect: biological process
Evidence codes: IEA electronic annotation

Genes annotated directly: acts upstream of or within, IEA (12):
- AFL1 (inositol polyphosphate kinase)
- APG7 (Apg7p)
- ATG9
- CTRG_00250 (beclin 1)
- CTRG_00809 (serine/threonine protein kinase regulatory subunit)
- CTRG_01393 (uncharacterized protein)
- CTRG_02723 (uncharacterized protein)
- CTRG_04324 (protein kinase regulatory subunit)
- CTRG_04623 (uncharacterized protein)
- SPO72 (Spo72p)
- VMA2 (H(+)-transporting V1 sector ATPase subunit B)
- VPS34 (phosphatidylinositol 3-kinase)

Further genes annotated to more specific terms (5):
- CTRG_00217
- CTRG_03667 (uncharacterized protein)
- CTRG_05036 (uncharacterized protein)
- MEC1 (protein kinase)
- RAD53 (serine/threonine/tyrosine protein kinase)

GO term: autophagy
The cellular catabolic process in which cells digest cellular materials, such as organelles and other macromolecular constituents, or non-self materials such as intracellular pathogens. Autophagy serves to provide essential nutrients under conditions of cellular stress; or can remodel intracellular structures during cell differentiation.
Identifier: GO:0006914
Parent terms: is a catabolic process; is a process utilizing autophagic mechanism
Child terms with annotated genes: autophagy of mitochondrion (3); macroautophagy (6); autophagy of peroxisome (1)
